# anterior segment dysgenesis 5

Organism: Danio rerio
Source: Alliance of Genome Resources disease annotations
Evidence codes: IEA electronic annotation

An anterior segment dysgenesis that has material basis in heterozygous mutation in the PAX6 gene on chromosome 11p13.

Associated genes (2):
- pax6a (paired box 6a): implicated via orthology, IEA based on PAX6 (Hsa)
- pax6b (paired box 6b): implicated via orthology, IEA based on PAX6 (Hsa)

Further genes annotated to more specific terms (4):
- b3glcta (beta 3-glucosyltransferase a)
- b3glctb (beta 3-glucosyltransferase b)
- caprin2 (caprin family member 2)
- cyp1b1 (cytochrome P450 family 1 subfamily B member 1)

Identifier: DOID:0080610
Synonyms: anterior segment dysgenesis 5, multiple subtypes; anterior segment dysgenesis 5, multiple types; anterior segment dysgenesis 5, Peters anomaly subtype; ASGD5
Parent terms: is a anterior segment dysgenesis
Child terms with annotated genes: Peters anomaly (6)
